# ZNF512B (zinc finger protein 512B)

Organism: Homo sapiens
Source: ChEA3, Enrichr query co-occurrence library
Content: the 300 genes that most often appear with the factor in gene lists submitted for enrichment analysis

Co-occurring genes (299):
NCOA3, HOOK2, PXDN, LRIG1, DDR2, POLR1G, BHLHE40, SOX4, TTYH3, FOS, CHD6, PKN1, ZMIZ1, FANCA, BCL9L, HHAT, PRXL2A, CEBPB, EEF1A2, CIRBP, CTDSP2, EGR1, STMN3, AURKB, SRCAP,
EPRS1, PDPK1, FASN, HOOK1, PDLIM7, PLEC, SNAPC4, SMAD7, DBN1, DPYSL2, TRAF3, NCOR2, SMAD3, NFIC, AGRN, H2AX, DNMT1, GPSM1, GIGYF1, COLEC11, PPDPF, AHNAK, CELSR1, KIF21B, LMNA,
SEC16A, DNPEP, POLR1B, PRKCSH, FOSL2, WSB1, FADS1, STAT1, ZFP36L1, HELZ2, ITM2C, NOTCH1, IL6ST, RTEL1, OSER1, CBX7, PRNP, UCKL1, FURIN, FUBP1, ID3, ERRFI1, TXNIP, ZMYND8, SLC1A5,
ZCCHC24, CCND1, PTP4A3, ATXN2L, MRTFA, TNC, FLNB, DNAJC5, PTPRF, NRP1, LIME1, ZGPAT, PLAU, HDAC7, VEGFA, PHLDB1, BACH2, NOTCH2, FOXO1, CIC, PBX1, TNRC18, PDE4A, FSCN1, PLXNA1,
DNMT3A, STAT3, GPC1, RNASE12, FEN1, ACTN1, ICAM1, FAM193B, VCAN, TFRC, LAMA5, IRF1, LITAF, PLXNB1, DDIT4, PIK3R1, CHD3, SBK1, MLF2, COL4A2, PHACTR2, GNPDA1, VCL, ATF4, ID1,
ARID3A, NSD1, PER3, CPEB4, SLC2A4RG, PTPN1, SYNGR1, SMIM29, ZSWIM8, PDGFB, SLC44A2, PNISR, KMT2B, COL4A1, LAMB1, CDKN1A, OLFML3, ADGRL1, CELSR3, COL1A1, SH3PXD2A, PFKFB3, CDK12, RPS6KA2, JUNB,
PHGDH, SRRT, IQCE, ZBTB46, VSIG2, TRRAP, KCNH4, LFNG, GSE1, NAV2, WDR6, PLAGL2, AGO2, CDK6, TRIB1, ULK1, SNN, MELTF, JUN, NFIL3, CAMK2G, TSPAN14, CAVIN1, PRPF19, NOL4L,
NOP56, IQGAP1, CRIP2, COL5A1, FLNA, MYH9, DGKD, NAV1, ARID1A, ANKRD52, TNS3, B3GNT2, MYC, KIF11, CTIF, GMEB2, SF3B1, GNA12, NBEAL2, ITPR3, PRRC2B, ARHGEF2, BLM, DDOST, KEAP1,
HSPB1, COL18A1, MKNK2, SON, ZBTB40, MXD4, EZR, S100A10, PPIF, EPHA2, PLK1, CSTB, RHOB, SRRM2, PPP1R15A, SERPINB8, SPRY4, GRK6, GC, KSR1, DOCK9, FTH1, PLXNB2, EFNA2, KIF3B,
COL7A1, SGK1, BRCA1, AHDC1, CITED2, VIM, SRSF6, CKB, MT2A, SORL1, CNN2, CEP250, TNPO2, HNRNPH1, ZFP36L2, KDM6B, LAMC1, APOE, C1D, TNFAIP3, RAD50, FBRSL1, CREBBP, MARCKSL1, SLC7A5,
NCOA1, EVL, PIEZO1, SPRED2, ZFHX3, ANKRD11, IMPDH2, ERBB2, TPD52L2, ABCA2, CAMTA1, PITRM1, MYH10, CAMSAP2, PIGU, NFIA, FZD9, ATP1B1, NUPR1, FZR1, DAG1, P4HA2, CCL2, UBTF, FADS2,
LENG8, SERPINH1, HYOU1, CBX6, RXRA, DLEC1, TPM1, MNT, BRWD1, TCEA2, PFKFB4, PFKL, ZBTB7A, IFNGR2, FEM1C, GPR137, STAT5A, PRKCD, MYO1B, NEXN, PLXND1, CCND2, PRR12, SMPD3
